protein K11-linked ubiquitination
Homo sapiens, Harmonizome dataset GO Biological Process Annotations 2025

A protein ubiquitination process in which ubiquitin monomers are attached to a protein, and then ubiquitin polymers are formed by linkages between lysine residues at position 11 of the ubiquitin monomers. K11-linked polyubiquitination targets the substrate protein for degradation. The anaphase-promoting complex promotes the degradation of mitotic regulators by assembling K11-linked polyubiquitin chains. (Gene Ontology, GO_0070979)

Link: http://amigo.geneontology.org/amigo/term/GO:0070979
Set type: biological process
Association: gene-biological process associations from curated gene annotations
Measurement: association by literature curation

Genes (39):
ANAPC1, ANAPC10, ANAPC11, ANAPC13, ANAPC15, ANAPC16, ANAPC2, ANAPC4, ANAPC5, ANAPC7, AREL1, ASB11, CDC16, CDC23, CDC26, CDC27, CUL5, FZR1, PRKN, RNF115, RNF26, RNF4, RNF7, TRIM26, UBE2A,
UBE2B, UBE2C, UBE2D3, UBE2D4, UBE2E2, UBE2E3, UBE2H, UBE2L3, UBE2L5, UBE2S, UBE2T, UBE2W, UBR4, UBR5
